# regulation of endodeoxyribonuclease activity (GO:0032071)

Organism: Homo sapiens
Source: miEAA, GO Annotations indirect mature

microRNAs (83):
hsa-let-7c-5p, hsa-miR-124-3p, hsa-miR-125a-5p, hsa-miR-125b-5p, hsa-miR-126-3p, hsa-miR-128-3p, hsa-miR-132-3p, hsa-miR-133b, hsa-miR-134-5p, hsa-miR-138-5p, hsa-miR-142-5p, hsa-miR-144-3p, hsa-miR-149-5p, hsa-miR-155-3p, hsa-miR-155-5p, hsa-miR-15b-5p, hsa-miR-16-1-3p, hsa-miR-181a-5p, hsa-miR-181b-5p, hsa-miR-181c-5p, hsa-miR-182-5p, hsa-miR-192-5p, hsa-miR-193b-3p, hsa-miR-199a-5p, hsa-miR-199b-5p,
hsa-miR-200c-3p, hsa-miR-204-5p, hsa-miR-2115-3p, hsa-miR-215-5p, hsa-miR-216a-5p, hsa-miR-217-5p, hsa-miR-22-3p, hsa-miR-221-3p, hsa-miR-23b-3p, hsa-miR-25-3p, hsa-miR-296-3p, hsa-miR-29c-3p, hsa-miR-31-5p, hsa-miR-3118, hsa-miR-3121-3p, hsa-miR-3164, hsa-miR-3173-3p, hsa-miR-320a-3p, hsa-miR-331-3p, hsa-miR-34a-3p, hsa-miR-34a-5p, hsa-miR-3529-3p, hsa-miR-3671, hsa-miR-373-3p, hsa-miR-421,
hsa-miR-4428, hsa-miR-4450, hsa-miR-4468, hsa-miR-4474-5p, hsa-miR-4484, hsa-miR-449a, hsa-miR-449b-5p, hsa-miR-4521, hsa-miR-4696, hsa-miR-4709-5p, hsa-miR-5186, hsa-miR-5197-3p, hsa-miR-520c-3p, hsa-miR-520d-5p, hsa-miR-524-5p, hsa-miR-543, hsa-miR-548at-5p, hsa-miR-586, hsa-miR-598-3p, hsa-miR-607, hsa-miR-625-5p, hsa-miR-646, hsa-miR-6809-5p, hsa-miR-6820-3p, hsa-miR-6888-5p,
hsa-miR-6891-5p, hsa-miR-8053, hsa-miR-8087, hsa-miR-9-5p, hsa-miR-92a-3p, hsa-miR-92b-3p, hsa-miR-93-3p, hsa-miR-93-5p
